Compound: GLYBURIDE
Species: Homo sapiens
Database: DGIdb

Targets (28):
- ABCB11 (ATP binding cassette subfamily B member 11): PharmGKB
- ABCC5 (ATP binding cassette subfamily C member 5): PharmGKB
- ABCC8 (ATP binding cassette subfamily C member 8): blocker; ChEMBL, TTD, TdgClinicalTrial
- AQP1 (aquaporin 1 (Colton blood group)): NCI
- BDKRB2 (bradykinin receptor B2): PharmGKB
- CFTR (CF transmembrane conductance regulator): blocker; GuideToPharmacology
- CHST13 (carbohydrate sulfotransferase 13): PharmGKB
- CYP2C19 (cytochrome P450 family 2 subfamily C member 19): DTC
- CYP2C9 (cytochrome P450 family 2 subfamily C member 9): DTC
- CYP2D6 (cytochrome P450 family 2 subfamily D member 6 (gene/pseudogene)): DTC
- CYP3A4 (cytochrome P450 family 3 subfamily A member 4): DTC
- CYP51A1 (cytochrome P450 family 51 subfamily A member 1): PharmGKB
- ESR1 (estrogen receptor 1): PharmGKB
- FMO2 (flavin containing dimethylaniline monoxygenase 2): PharmGKB
- G6PD (glucose-6-phosphate dehydrogenase): FDA, PharmGKB
- IL2 (interleukin 2): NCI
- KCNJ1 (potassium inwardly rectifying channel subfamily J member 1): TEND, TdgClinicalTrial
- KCNJ11 (potassium inwardly rectifying channel subfamily J member 11): blocker, inhibitor; ChEMBL, GuideToPharmacology, TEND, TdgClinicalTrial
- KCNJ8 (potassium inwardly rectifying channel subfamily J member 8): inhibitor; GuideToPharmacology
- MAPK1 (mitogen-activated protein kinase 1): PharmGKB
- NOS1AP (nitric oxide synthase 1 adaptor protein): PharmGKB
- NR1I2 (nuclear receptor subfamily 1 group I member 2): PharmGKB
- PPARG (peroxisome proliferator activated receptor gamma): DTC
- SCNN1B (sodium channel epithelial 1 subunit beta): PharmGKB
- SLC2A4 (solute carrier family 2 member 4): NCI
- SLCO2B1 (solute carrier organic anion transporter family member 2B1): inhibitor; GuideToPharmacology
- SPINK5 (serine peptidase inhibitor Kazal type 5): PharmGKB
- UGT2B15 (UDP glucuronosyltransferase family 2 member B15): PharmGKB
